PHKA2 (Homo sapiens): relations recorded in MSigDB transcription factor motif sets

PHKA2 has its expression controlled by MEF2A; POU2F1.